Organism: Homo sapiens
Source: Human Phenotype Ontology gene annotations

Genes with this phenotype in their diseases (1):
- UMPS (uridine monophosphate synthetase): orotic aciduria (OMIM:258900)

Phenotype: Pyrimidine-responsive megaloblastic anemia
A type of megaloblastic anemia that improves upon administration of pyrimidine supplements such as uridylic acid and cytidylic acid.
Identifier: HP:0003339
Synonyms: Anaemia corrected by uridylic acid and cytidylic acid; Anemia corrected by uridylic acid and cytidylic acid; Pyrimidine-responsive megaloblastic anaemia
Parent terms: is a Megaloblastic anemia
